# regulation of cell communication by electrical coupling

Organism: Sus scrofa
Source: Gene Ontology annotations
Aspect: biological process
Evidence codes: IEA electronic annotation

Any process that modulates the frequency, rate or extent of cell communication via electrical coupling. Cell communication via electrical coupling is the process that mediates signaling interactions between one cell and another cell by transfer of current between their adjacent cytoplasms via intercellular protein channels.

Genes annotated directly (1):
- CASQ2 (calsequestrin 2): involved in, IEA

Further genes annotated to more specific terms (2):
- HRC (histidine rich calcium binding protein)
- SRI (sorcin)

Identifier: GO:0010649
Parent terms: is a regulation of cell communication
Regulates: regulates cell communication by electrical coupling
Child terms with annotated genes: regulation of cell communication by electrical coupling involved in cardiac conduction (2)
